# Uterine NK Cells - Placenta

Organism: Homo sapiens
Source: Enrichr library HuBMAP ASCTplusB augmented 2022
Set type: marker genes of a cell type
Resource: https://hubmapconsortium.github.io/ccf-asct-reporter/

Genes (102):
ANKRD50, ANTXR1, ANTXR2, ARHGEF7, BICD1, BIVM, CACNA1C, CALD1, CDC42BPA, CLMP, COL27A1, COL4A1, CPNE8, DLC1, DNAJC10, EIF4G3, ELF2, EPS8, FAM114A1, FARP1, FERMT2, FGFR1, FILIP1L, FRMD4A, GJA1,
GOLM2, GPATCH2L, HERC4, IKBIP, IL6ST, INTS3, ITGA1, ITGB1, JAM3, KMT2A, LAMA4, LHFPL6, LPP, LRP6, LTBP2, MAGI1, MAGI3, MAP4K5, MEF2A, MEIS1, MKLN1, MPDZ, MSRB3, MTR, MYO10,
MYO1B, NAB1, NCAM1, NCBP3, NCOA1, NPHP3, OSBPL10, PALLD, PEAK1, PGM3, PIK3C3, PIK3CA, PLS3, POLK, PPFIBP1, PPIC, PPM1L, PROS1, PTPRM, RBFOX2, RBPMS, ROBO1, ROCK2, SENP6, SEPTIN7,
SETX, SHROOM3, SIPA1L2, SLF2, SLFN5, SLMAP, SMAD5, SMARCAD1, SOS1, SPRED1, SPTBN1, SRGAP2B, SYTL4, TANC1, TBC1D4, TCAF1, TIA1, TIAL1, TMEM165, TMEM245, TSC1, UBR1, UGGT2, USP47, ZCCHC24,
ZMYM4, ZNF532
